Set: hsa-miR-302e
Species: Homo sapiens
Database: Harmonizome dataset TargetScan Predicted Conserved microRNA Targets
Link: http://www.targetscan.org/cgi-bin/targetscan/vert_70/targetscan.cgi?mirg=hsa-miR-302e
Set type: microRNA
Association: target gene-microRNA associations predicted using conserved miRNA seed sequences
Measurement: association by computational motif search

Genes (837):
MCCD1, VDR, SETBP1, A1CF, GPM6A, EEIG2, ZC3H13, PHKA1, KDM1B, TGFBR2, CD44, CROT, ASF1A, TMEM170B, ELAVL2, EDNRB, NR2C2, TOX, MPC1, MARCHF5, PRDM4, SASH1, CUX2, SI, SLC14A1,
DYRK4, UBE2B, LATS2, TSEN34, HIF1AN, ZBTB5, LRP2, PDIK1L, MTUS1, PARP8, MTCH2, PLEKHS1, DDHD1, PRDM8, GALNT3, DCX, RELA, ZNRF3, LAMA3, ISM2, LRIT1, ASAP1, ARHGAP30, ST3GAL5, NHLRC2,
RDX, LEFTY2, LEFTY1, RAB11FIP5, FGD4, TIPARP, DPP8, RSBN1L, ZNF292, ATF6B, HIPK3, C9orf72, LCOR, STK17B, RASSF2, TMTC2, RPS6KA3, ACTR8, SHROOM1, ZNF473, NFIB, EXPH5, BTG1, KAT2B, RSRC2,
ASF1B, RYR2, SNRK, POLK, MYCN, RALGDS, ZBTB11, MBD2, PBX3, UNC80, PTPDC1, MXD1, MSANTD4, STRIP2, ATAD2, GPR12, AKAP5, DENND5B, C2orf69, GPR6, ZNF260, NFYA, LHX6, IRF2, WDR26,
E2F7, TMEM100, TRIP11, TWF1, PAK5, TIMP3, VLDLR, TNRC18, CFL2, IRF9, CXCL14, DCAF12, HMBOX1, DNAJA2, PRRG1, TLCD3A, BCL6, RAD18, GPR146, TAGAP, TRAPPC14, ANKRD50, RBL1, STX16, ITGB3,
SENP1, JPT1, WDCP, NCOA7, DYNLT3, PCGF5, PIP4K2A, SIK1, BNIP3L, SAR1B, E2F5, TP73, OTUD1, RRAGD, SPOP, AHR, UNK, FZD3, CDCA7, AMER2, ITFG1, TRIM36, SSX2IP, ZFYVE26, VSX1,
IFNLR1, PLCL1, WDR37, USP42, GNPDA2, RGMB, PRR16, SYNC, MAP3K2, ANO6, RGMA, NOL4L, LCORL, PHC3, DUSP2, TRIM66, RAB22A, MKNK2, ARHGEF17, HS3ST4, KCNJ8, PDCD4, FAM219B, CYP26B1, RNF180,
GUCY1A1, RNF6, REST, MED12L, INTS6, USP24, BARX2, MNT, FOXO3, SLITRK3, ACBD5, LYST, RSBN1, OXR1, PKD2, KPNA2, MFN2, ARID5B, GOLGA1, TAOK2, ARHGEF3, PBK, MKRN1, DERL2, ZFPM2,
PFKP, PGBD5, UBE2Q2, CMTR2, ZNF597, MCL1, SLAIN2, PPP3R1, FRMD4B, TFAP4, HAUS8, DCAF7, GALNT17, SYDE1, MEF2C, EIF2S1, TET1, AK2, HCFC2, FOXL2, HNRNPUL2, TIAM1, FYCO1, BCL6B, UBN1,
ECT2, AHNAK, IRAK4, SYNPO2, NHLH2, FOXJ3, NPAS3, ITGB8, PRMT6, ZBTB33, ZNF25, MARCHF8, ZNF367, CORIN, LMO3, FGD5, KMT5C, ISM1, PLAGL2, ZBTB21, NR2C1, TSHZ3, ZNF2, ESR1, CNN1,
ADRB1, CTSA, CELF2, PLEKHA3, UBE2W, SRSF12, IPO7, SUV39H1, SNX9, FBXL4, SNX8, IQSEC1, DMTF1, ITPRIPL2, LUC7L2, SUCO, MLLT6, JRKL, PPARA, SLC33A1, CDC40, CXCL12, SPRYD3, C2CD2, TAPT1,
DRD1, POLR3G, MINK1, NHSL3, SPOPL, SYTL4, ACSL6, SDC1, CDC23, SNX21, ZNF800, POPDC1, SHCBP1, NTN4, RBMS2, KIF26B, ARHGEF10, POLQ, QTMAN, SAMD12, NECAP1, CYBB, METAP1, GNB5, SLC16A6,
SLC40A1, TMUB2, NR4A2, RELL1, ST3GAL1, LCLAT1, SLC22A23, MYO1D, TMCC1, ZMYND11, PAM, RPS6KA1, FOXF2, GPR137C, GAB2, TXNIP, MMP24, STXBP5L, TRPV6, SNX5, CORO2B, EPHA2, CXCL8, ZNF566, EFCAB5,
SRPRB, ST8SIA2, HAUS6, TCEAL1, EGLN1, TCF7L1, FSTL5, UBE2J1, BICRAL, PAG1, REEP3, RNF38, IKZF2, ARHGEF7, SOS1, ABCA1, PPP6C, GOLM2, ZBTB44, RPS6KA6, C3orf18, WFS1, PCDH7, SCD5, CRIM1,
RAPGEFL1, ZC3H12C, ERI1, LYSMD3, SKIDA1, TSHZ2, PTGDR, RAB8A, HLF, ZNFX1, CRTC2, HOXB13, IRAK2, GGACT, NR2E1, TP53INP1, ADAM9, PTCHD1, ZNF12, SLC16A9, NHLRC3, BAMBI, SH2D5, TARDBP, CHN2,
SMAD2, LEF1, SLC25A27, APP, RTN1, RND3, MBNL2, GDF11, MYT1L, PIGA, NFATC3, USP53, ADAMTS18, YTHDF3, SMARCC2, PALS1, NEK9, KLF3, ARID4B, UNKL, GALNT10, TMEM123, KMT2C, TNKS2, SLC46A3,
SYAP1, PHACTR4, TLX1, MAP3K1, AFF2, GNG12, PTPN21, CUL3, WDR20, CMPK1, FZD6, ZBTB9, ABHD3, LHX8, RASGEF1A, PDCD1LG2, ZBTB7A, INO80, ZNF148, SLC46A2, RIMKLA, RB1CC1, ARL4C, RSF1, ORMDL3,
KIAA1549, JAZF1, ARID4A, RBM25, SQSTM1, KIF3B, FMNL3, BRMS1L, RAPGEF2, ENDOD1, TUSC3, PPP1R37, PKN2, SLC22A5, SLC16A12, SRCIN1, SCN5A, ITGB4, CAMTA1, SLC39A6, TMEM64, PLSCR4, RHOC, ERICH3, DCUN1D1,
ESRP1, TOX3, RECK, TLE4, FBXO11, AKTIP, CLIP4, ASXL2, SLC35E1, KCNMA1, ULK1, TRIM8, CIPC, POU6F1, RNF216, MFAP3L, BORCS7, TRIM44, RORB, TRAPPC2, HNRNPUL1, RNLS, NKX3-1, PRDM16, TMEM25,
ZDHHC8, SYDE2, EMSY, ASH1L, STK38L, TRPS1, SS18L1, FAT4, KLHL15, TXLNA, ZFTA, PKD1, TANC2, UPF3A, GLIS3, ANKRD54, TBCEL, PRRT2, PAFAH2, PSD3, RABEP1, ZKSCAN1, TNFAIP1, MICAL3, PFN2,
MEX3A, SLC49A4, CDK2, ANKRD13C, MRPS25, TP63, P2RX4, MCM3, CCDC88A, CC2D1A, MYLK, BAHD1, UVRAG, ZFPM1, LRP8, ZRANB1, ZNF362, GPR180, BCL11B, CEP128, TVP23B, OCRL, IGDCC3, CHAF1A, YOD1,
AKT1, KLHL28, ZNF385A, FRMD4A, DKK1, EZH1, UBASH3B, KREMEN1, LMX1A, BSCL2, DPP3, HDAC4, MBNL1, CPEB3, TBC1D8B, ATP2C1, SAMTOR, CCND2, RAB5C, GDA, FAM117A, ARHGAP29, TRIM2, HOOK3, SCN2A,
MIER3, RAB6A, OSTM1, RBM33, ARL4A, SIPA1L3, SLC2A4, IRX4, IRF2BP2, RAD23B, ANAPC16, ZNF512B, FAM78A, OSBPL5, EPHA5, OTUD7B, DCDC2, RGL1, DAZAP2, ARHGAP24, HP1BP3, MAP3K11, TMEM167A, KPNA1, NELFE,
PHYHIPL, TUSC2, PHLPP2, ZNF180, APBB2, SLC6A9, FGF9, CDK19, BNC1, RAPGEF5, CPEB2, IMPG2, RETREG3, RPS6KA2, ARHGEF18, AGFG2, TET2, GLS, BLCAP, KLHL18, HOXB3, MAP3K14, TRIR, ABRAXAS2, QSER1,
HIVEP2, SYNRG, RHO, TOB2, CREB5, FOXJ2, AJUBA, SPRED1, CDV3, ACTR1B, TCF20, NR2F2, PHF6, HS2ST1, TNS1, WIPF2, NEUROD4, MARK2, TVP23C, CYBRD1, ZNF697, NAPEPLD, SETD7, NFIA, ZBTB41,
ARX, PXYLP1, HK1, SYT14, MSL1, ABI2, ZBTB43, TRHDE, ALKBH5, TESK2, CRK, UBE3A, TBC1D20, VEGFA, AGO1, ASB1, PPP1R10, B4GALT6, DNAJC27, PURB, KANSL1, FBXO41, MIGA2, MTF1, CFAP44,
DPYSL5, CCNJ, LRP4, PDK3, OSBP2, TRAFD1, PLAG1, CREBRF, AP1M1, TTPAL, BCL7A, MAP1B, TET3, CNNM3, DGKE, AEBP2, CCND1, STK40, ZBTB18, SLC6A15, EFNB2, SIRPA, ELOA, INHBB, KDM2A,
UBE2R2, NR4A3, WEE1, PTPRD, CPEB4, SNTB2, NCOA3, CYB561D1, GIGYF1, FNDC3A, MTMR3, ZNF436, RAB11A, TRERF1, ZFP3, E2F1, BMPR2, FEM1C, TP53INP2, JOSD1, ZFP91, USP46, GATAD2B, HEG1, RUBCN,
EFNB3, WDR45, SNX30, CERS6, E2F2, TAL1, PSEN1, SBF1, PEAK1, PPP1R9A, ANKRD52, APC, MYRF, ZFHX4, PLEKHM1, DCUN1D5, UTP25, NNAT, SP3, SLC9A2, FOXP1, LYRM2, ALX4, MYBL1, PLXNA1,
DNAJC9, NRARP, ERBB4, ATG7, RUNX3, ELK4, CORO2A, FBXO10, MIB1, EIF5, HMGXB3, PPARGC1B, CUX1, INO80D, CDC25A, CAMSAP1, ZMYM2, PRKACB, CREB1, ERO1B, LYPD6, KLF12, ACVR1C, KSR2, SLC24A2,
KMT2A, ZBTB47, UBN2, LIF, PDLIM5, FOXK2, EIF4B, POU2F1, PLCXD3, RUNX1, GPC6, PCBP3, TTC33, MBNL3, ZNF518A, LARP4, AGAP2, BLTP3A, AGPS, ANKRD13B, OPCML, TAOK1, ATXN7L1, ZNF862, PAK2,
TNRC6B, BCAT1, ABL2, TTC9, YPEL2, TENT5C, GRHL2, HAPSTR1, EPHA7, KIAA0513, BCL11A, IP6K1, RAB11FIP1, DLGAP2, FAM168B, NUFIP2, CDH6, CADM2, BNC2, AAK1, NALF2, PAN3, GFAP, VAPA, ZFX,
ZNF652, ATP2B2, ATXN1, BTBD7, KLF13, SCRT2, UHMK1, ETV1, DCANP1, IGF2BP1, RUNX2, KCNA1, ZNF236, GATC, PIK3R3, SLC38A1, E2F3, MAML1, HIP1, TNRC6C, SBNO1, EEIG1, PRRX1, ST8SIA3, FRS2,
MDM4, SEC62, RORA, CTDSPL, BCL2L11, BTBD9, ZCCHC24, LONRF2, ZDHHC9, CNOT6, NLGN2, HIC2
